cellular response to amino acid starvation
Bos taurus, Gene Ontology annotations

Any process that results in a change in state or activity of a cell (in terms of movement, secretion, enzyme production, gene expression, etc.) as a result of deprivation of amino acids.

Identifier: GO:0034198
Parent terms: is a cellular response to starvation; is a response to amino acid starvation
Child terms with annotated genes: cellular response to leucine starvation (10)
Aspect: biological process
Evidence codes: IBA biological aspect of ancestor; IEA electronic annotation; ISS sequence or structural similarity

Genes annotated directly (8):
- ATF4 (activating transcription factor 4): involved in, ISS
- EIF2S1 (eukaryotic translation initiation factor 2 subunit alpha): involved in, ISS; IEA
- FLCN (folliculin): involved in, ISS; IEA
- IMPACT (impact RWD domain protein): involved in, ISS
- ITFG2 (integrin alpha FG-GAP repeat containing 2): involved in, IEA; ISS; IBA
- NPRL2 (NPR2 like, GATOR1 complex subunit): involved in, ISS; IBA; IEA
- RRAGA (Ras related GTP binding A): involved in, ISS
- SEH1L (SEH1 like nucleoporin): involved in, IBA

Genes annotated directly: involved in, IEA (17):
- CASTOR1 (cytosolic arginine sensor for mTORC1 subunit 1)
- CDKN1A (cyclin dependent kinase inhibitor 1A)
- EIF2AK2 (eukaryotic translation initiation factor 2 alpha kinase 2)
- EIF2AK3 (eukaryotic translation initiation factor 2 alpha kinase 3)
- KPTN (kaptin, actin binding protein)
- LARS1 (leucyl-tRNA synthetase 1)
- LOC507930 (ras-related GTP-binding protein C-like)
- MAPK3 (mitogen-activated protein kinase 3)
- MTOR (mechanistic target of rapamycin kinase)
- PRKD1 (protein kinase D1)
- RNF152 (ring finger protein 152)
- RRAGB (Ras related GTP binding B)
- RRAGC (Ras related GTP binding C)
- RRAGD (Ras related GTP binding D)
- SAMTOR (S-adenosylmethionine sensor upstream of mTORC1)
- TFEB (transcription factor EB)
- WDR59 (WD repeat domain 59)

Genes annotated directly: involved in, IBA; IEA (6):
- NPRL3 (NPR3 like, GATOR1 complex subunit)
- MIOS (meiosis regulator for oocyte development)
- DEPDC5 (DEP domain containing 5, GATOR1 subcomplex subunit)
- WDR24 (WD repeat domain 24)
- KICS2 (KICSTOR subunit 2)
- EIF2AK4 (eukaryotic translation initiation factor 2 alpha kinase 4)

Further genes annotated to more specific terms (6):
- ATF2 (activating transcription factor 2)
- RNF167 (ring finger protein 167)
- SAR1A (secretion associated Ras related GTPase 1A)
- SAR1B (secretion associated Ras related GTPase 1B)
- SESN2 (sestrin 2)
- SESN3 (sestrin 3)
